resistance to chemicals: decreased (plant defensin NaD1)
Candida albicans SC5314, Candida Genome Database phenotype annotations

Parent terms: is a resistance to chemicals: decreased

Genes whose perturbation gives this phenotype (2):
- HOG1 (mitogen-activated protein kinase): null, homozygous diploid, classical genetics PMID:23689717
- PBS2 (mitogen-activated protein kinase kinase): null, homozygous diploid, classical genetics PMID:23689717
